GO term: bile acid biosynthetic process
Species: Xenopus tropicalis
Database: Gene Ontology annotations
Description: The chemical reactions and pathways resulting in the formation of bile acids, any of a group of steroid carboxylic acids occurring in bile.
Identifier: GO:0006699
Synonyms: bile acid anabolism; bile acid biosynthesis; bile acid formation; bile acid synthesis
Parent terms: is a bile acid metabolic process; is a monocarboxylic acid biosynthetic process
Aspect: biological process
Evidence codes: IBA biological aspect of ancestor; IEA electronic annotation

Genes annotated directly (6):
- akr1d1 (aldo-keto reductase family 1, member D1): acts upstream of or within, IEA
- cyp39a1 (cytochrome P450 family 39 subfamily A member 1): involved in, IBA
- cyp7a1 (cytochrome P450 family 7 subfamily A member 1): acts upstream of or within, IEA | involved in, IBA
- cyp7b1 (cytochrome P450 family 7 subfamily B member 1): involved in, IBA
- osbpl3 (oxysterol binding protein like 3): acts upstream of or within, IEA
- osbpl6 (oxysterol binding protein like 6): acts upstream of or within, IEA
